rhombomere 4 morphogenesis (GO:0021661)
Danio rerio, FishEnrichr library GO Biological Process GeneRIF Predicted zscore

Set type: genes predicted for the term from their co-expression with genes already linked to it

Genes (95):
- ackr3b (atypical chemokine receptor 3b)
- ajuba (ajuba LIM protein)
- akt2 (AKT serine/threonine kinase 2)
- alcamb (activated leukocyte cell adhesion molecule b)
- amotl2a (angiomotin like 2a)
- arf1 (ARF GTPase 1)
- ascl1b (achaete-scute family bHLH transcription factor 1b)
- boc (BOC cell adhesion associated, oncogene regulated)
- cad (carbamoyl-phosphate synthetase 2, aspartate transcarbamylase, and dihydroorotase)
- carm1 (coactivator associated arginine methyltransferase 1)
- cdh2 (cadherin 2, type 1, N-cadherin (neuronal))
- cdk1 (cyclin dependent kinase 1)
- cdkn1ca (cyclin dependent kinase inhibitor 1Ca)
- cdon (cell adhesion associated, oncogene regulated)
- cemip2 (cell migration inducing hyaluronidase 2)
- cers2b (ceramide synthase 2b)
- col18a1a (collagen type XVIII alpha 1 chain a)
- col2a1b (collagen, type II, alpha 1b)
- col4a5 (collagen type IV alpha 5 chain)
- col4a6 (collagen, type IV, alpha 6)
- crabp2a (cellular retinoic acid binding protein 2, a)
- dag1 (dystroglycan 1)
- dbx1b (developing brain homeobox 1b)
- dcaf7 (ddb1 and cul4 associated factor 7)
- dla (deltaA)
- dld (deltaD)
- dlx3b (distal-less homeobox 3b)
- e2f7 (E2F transcription factor 7)
- efnb2b (ephrin B2b)
- epha4a (eph receptor A4a)
- ephb4a (eph receptor B4a)
- ephb4b (eph receptor B4b)
- ewsr1a (EWS RNA binding protein 1a)
- fbn3 (fibrillin 3)
- fgf3 (fibroblast growth factor 3)
- fgfr1a (fibroblast growth factor receptor 1a)
- fgfr2 (fibroblast growth factor receptor 2)
- foxc1a (forkhead box C1a)
- frem1b (Fras1 related extracellular matrix 1b)
- fzd7a (frizzled class receptor 7a)
- gbx2 (gastrulation brain homeobox 2)
- gli1 (GLI family zinc finger 1)
- gli2a (GLI family zinc finger 2a)
- gli2b (GLI family zinc finger 2b)
- gpc4 (glypican 4)
- greb1 (growth regulating estrogen receptor binding 1)
- hapln1a (hyaluronan and proteoglycan link protein 1a)
- her8a (hairy-related 8a)
- hgfa (hepatocyte growth factor a)
- hoxb1a (homeobox B1a)
- hoxd4a (homeobox D4a)
- id1 (inhibitor of DNA binding 1, HLH protein)
- igf2bp1 (insulin like growth factor 2 mRNA binding protein 1)
- inppl1a (inositol polyphosphate phosphatase like 1a)
- isl2a (ISL LIM homeobox 2a)
- jam3b (junctional adhesion molecule 3b)
- lama1 (laminin subunit alpha 1)
- lamb1a (laminin subunit beta 1a)
- mdka (midkine a)
- meis3 (myeloid ecotropic viral integration site 3)
- meox1 (mesenchyme homeobox 1)
- myf5 (myogenic factor 5)
- net1 (neuroepithelial cell transforming 1)
- neurog1 (neurogenin 1)
- nkx6-1 (NK6 homeobox 1)
- nog1 (noggin 1)
- notch3 (notch receptor 3)
- olig4 (oligodendrocyte transcription factor 4)
- pard6gb (par-6 family cell polarity regulator gamma b)
- pcdh18b (protocadherin 18b)
- pcna (proliferating cell nuclear antigen)
- pes1 (pescadillo ribosomal biogenesis factor 1)
- plod1a (procollagen-lysine, 2-oxoglutarate 5-dioxygenase 1a)
- prpf8 (pre-mRNA processing factor 8)
- ryk (receptor like tyrosine kinase)
- sae1 (SUMO1 activating enzyme subunit 1)
- sec31a (SEC31 homolog A, COPII coat complex component)
- selenoh (selenoprotein H)
- selenon (selenoprotein N)
- serpinh1b (serpin peptidase inhibitor, clade H (heat shock protein 47), member 1b)
- smarca4a (SWI/SNF related BAF chromatin remodeling complex subunit ATPase 4a)
- smarcc1a (SWI/SNF related BAF chromatin remodeling complex subunit C1a)
- smo (smoothened, frizzled class receptor)
- sox11a (SRY-box transcription factor 11a)
- sox2 (SRY-box transcription factor 2)
- sox9a (SRY-box transcription factor 9a)
- ssrp1a (structure specific recognition protein 1a)
- sulf1 (sulfatase 1)
- tfap2a (transcription factor AP-2 alpha)
- vangl2 (VANGL planar cell polarity protein 2)
- wls (Wnt ligand secretion mediator)
- wnt5b (wingless-type MMTV integration site family, member 5b)
- yap1 (Yes1 associated transcriptional regulator)
- ybx1 (Y box binding protein 1)
- zbtb16a (zinc finger and BTB domain containing 16a)
